# REACTOME_ECM_PROTEOGLYCANS

Organism: Mus musculus
Source: MSigDB 2026.2.Mm, Reactome pathways

ECM proteoglycans

Members (40):
Acan, Agrn, App, Bcan, Bgn, Col2a1, Col3a1, Col5a1, Col5a2, Col5a3, Col6a1, Col6a2, Col6a3, Col6a5, Col6a6, Col9a1, Col9a2, Col9a3, Dcn, Dmp1, Dspp, Fn1, Hapln1, Itga2, Itga2b,
Itga7, Itga8, Itga9, Itgav, Itgax, Itgb1, Itgb3, Itgb6, Serpine1, Tnc, Tnn, Tnr, Tnxb, Vcan, Vtn

Exact source: R-MMU-3000178
